Organism: Homo sapiens
Source: KEA3, The Kinase Library library
Content: substrates predicted from peptide-array kinase motifs

Predicted substrates (783):
SSX2IP, STYX, SF3B2, RBM8A, AIP, PTPN12, VPS18, DENND1A, RAP2A, ATG4B, CDCA3, TGS1, CTDSPL, ARRB1, SSTR2, MAP3K7, HNRNPUL2, LIX1L, MSX2, RPL7, GEMIN5, ARHGAP17, ANK3, ANAPC1, CYTH2,
PGK1, TLN2, NSMCE4A, RNF213, TUBA1C, POF1B, BAIAP2L1, DSP, BUB1B, SYK, ADCY9, POLR1G, FASN, ZEB1, RASGRP2, SH3RF2, AGFG1, WASHC2A, ZNF592, ZCCHC24, PLPP1, ROCK2, GJB1, VCL, ARVCF,
AGPS, RACGAP1, CBX3, HCN1, ARHGEF26, SLC12A5, TJP2, BLM, RPS28, CCNY, CLINT1, FXYD1, ANXA1, ARHGAP32, RIPK3, SLC51B, MYO18A, DTNA, NEB, RFC1, CDK13, AMOT, TRIO, KIDINS220, RASIP1,
RCC2, MYOM2, MAP3K5, VDAC3, RNF169, TOP3A, FAM171B, LMNA, COPS3, STK33, PRMT5, DST, TRAK1, NUP153, BORA, PSEN1, ATRX, RPL29, OTUD7B, ABCC4, HS6ST2, LATS1, MICAL3, CTTN, PAK2,
PKMYT1, MYH2, PTPRM, MSH6, RPRD1B, STRN3, NCAPH, ANXA5, PLEKHA7, KIF23, MAP2K5, SEC16A, E2F6, TNPO1, NANOG, MSN, AP3D1, ETS1, PTPRK, FTSJ1, ZBTB21, HNRNPA1L2, ATP2B4, EDF1, REPS1,
MAP1A, JUP, EPS8L2, WIPF2, REEP3, CLIP2, METAP2, KIAA0586, LIMS1, ASIC1, FCER1G, NEMF, PDLIM5, NAA15, PRDM16, WWC3, NCOR1, CDK12, CLK4, SELPLG, TRMT6, CPD, PNP, EIF4EBP1, ACTN1,
LGALS4, TJP1, DIP2A, PIP4K2A, MAPRE2, SACK1B, TUBA3D, TMEM263, SSB, P2RY14, ADRA1A, RIGI, COPS5, MATR3, NOP2, TUBA1A, CD40, RET, ATP2B1, EPB41, PARD3, KMT2A, ENAH, ERBIN, PUF60,
CCT2, ING5, RAI1, PKP4, ADGRL1, MCTS1, ATF2, CABIN1, FLNA, CEP164, DIP2B, GIPC3, FYN, HSP90B1, DENND1B, PELI1, DDX17, DSG2, SRCAP, TNS1, PLEKHA5, ERCC5, ORC2, CEP152, SCAF11,
LOXHD1, BAD, TUBA1B, SLC20A2, KALRN, RAF1, SLC12A1, MAP4K3, AFF1, ARAP3, LRP2, CDK1, LRRK2, ADCY2, ERG, SAMD14, CDK5, AFAP1, PCNT, MAP4K2, CYP2E1, PDCD11, LYST, ZMYM3, HCK,
CCSER1, BMS1, LDHA, PPFIA1, MAP4, MYH1, BECN1, ARHGAP23, E2F7, EPB41L2, STK11, CETN2, NECTIN2, GRB2, KCNQ2, ANO6, TRPM7, MASTL, MARK2, TERF2IP, FRMD4B, PTMA, ZNF687, UBASH3B, LUC7L2,
VIRMA, HTATSF1, SYNRG, SYNPO2, TUT7, CDK17, TENT5D, ARFGEF2, NAV2, DLGAP1, COPA, FOXK1, SLC39A10, SPTAN1, ATXN3, NUP98, TBC1D2B, JUNB, UNC13A, PHF3, ARPC4-TTLL3, RRP1B, CFL1, TAOK2, PEAR1,
CORO1A, ALDOB, AP1M1, PKP3, ELFN1, CEP135, UNC5B, UFL1, OSMR, RLF, CSRP2, PRKDC, SPEN, SRFBP1, NUFIP2, UTP15, CASS4, PRDX1, KIAA1671, NEDD1, SLC7A5, MCTP2, ANKRD12, SRC, UBA52,
PPFIBP1, ARID1A, RIF1, HNRNPUL1, LARP1, RASA1, MAP7D1, SCN1A, PHLDB2, CD226, YES1, TNS2, TIRAP, RHBDD1, CCDC85C, KCNQ1, ABI1, KCNA5, LCK, OBSCN, ACTN4, SRARP, MTM1, BCL9L, SLTM,
ADAMTSL1, HNRNPL, PLD2, P4HB, NCAPH2, CROCC, UBN1, KLF10, RCOR1, TMEM87B, KCND3, ASXL2, RRP15, MTSS1, PEX1, ZC3HC1, GYG1, RAB23, GNB5, ATXN1, PARVA, RPL4, PTK2, TACC3, ACTN3,
PLEKHG1, BAIAP2, NUMB, AFAP1L1, HNRNPR, EIF2AK2, MBNL1, ERBB4, FCHO2, BLTP1, PHAX, EPS8, SMCR8, GOPC, MAP7D3, LATS2, DKC1, CD99L2, MAD1L1, RAB8B, RASA3, MBNL2, BCAS1, FMNL2, PGK2,
TTC7A, KHDRBS1, ILRUN, IRF5, CDK16, RNF34, LYN, NCKAP5L, CYFIP1, SOCS6, GPATCH2L, CHD6, EHD1, LARP7, TCP11L1, ARHGDIA, BIVM-ERCC5, ASAP1, RELA, KTN1, STK26, AGMO, NR3C1, STK38, CENPQ,
TTN, DAPP1, MYH9, CEP170, TGFBR1, KCNMB4, FCGR2A, GABBR1, SV2B, BANK1, LSM14A, PPP1R13L, EIF4EBP2, ATP2B2, NOSIP, USP36, KCTD12, CYP3A4, KRT18, CDYL, PKP1, RASAL3, ZHX3, GSDME, RAPH1,
MOB3A, ARPC4, SLC12A2, RPS27A, QKI, HRAS, HSP90AA1, PLEC, ZRANB2, HSPB8, IRS2, SBNO1, ARHGEF12, FRAS1, FKBP15, CRK, FSCN1, STAG2, XRN1, MAP2, TMEM169, TARDBP, PARVB, SRSF11, TRIOBP,
CHCHD3, SLC4A1, KIAA1143, BAG3, HNRNPA1, SORBS3, SLMAP, GIPC1, PHF14, MPHOSPH8, RNF214, RACK1, CYBA, SHOC2, MPP1, PCIF1, RASGEF1A, GPRC5A, EXOC1, DCK, MAP3K4, CHRM2, SPEG, RFX7, EIF4B,
BRAF, BAZ2A, ATP7A, RICTOR, ZCCHC17, ZBTB48, MCM3, PRKAR1B, LIMCH1, VHL, DDX10, CLIP1, DEF6, WDR44, HSPA14, BUD13, GCN1, AMER1, COBLL1, KIF4A, NAV3, PRKCD, COL17A1, OSBPL9, UBC,
KANK2, DOCK7, CASKIN2, TAOK1, ASPSCR1, NABP2, IQGAP1, CERT1, CSPG4, PTP4A2, SETD2, HNRNPA3, MISP3, MYH13, CRIM1, DNAJC6, SASH1, CGN, PTGER4, PHIP, SCAMP4, FRYL, HNRNPD, LIMA1, APBA3,
PTPN6, ESYT1, PDCD10, ILK, RAP2B, CLASP1, NES, PABPC1, USP15, BRD2, ERICH5, FAM53B, XRCC4, DLG5, FOXK2, G6PD, TNKS, MKLN1, HSP90AB1, INPP4A, UBR7, ASIC2, TUBA3C, RIN2, MORC3,
SAMSN1, DBF4, MYO5B, EVI2A, UFD1, MYO9B, BCLAF1, PKP2, TTK, SLC35A5, ACOT12, UBE2E1, BRWD1, STX4, EPB41L4A, CDC7, CCN1, SNRPC, GOLGB1, GRK6, UBB, FNBP1, NHSL1, ITGB4, ABTB2,
TRAF2, GSK3B, ERBB2, JUN, PTPN3, ZBTB1, SEPTIN5, MSH3, NHSL3, SLC12A3, APLP2, WASHC2C, BRCA2, PRRC2C, VDAC2, SAC3D1, FLOT1, MAP3K21, SH2D3A, KSR1, RING1, RNF220, GSTP1, STK3, CLTC,
RPS6KC1, MYO10, DNM2, AFDN, NOP58, TP53, CBX1, EVA1B, RDX, ARHGAP18, KCNQ3, EEF2K, FERMT3, TNIK, PPP2R5D, DPF2, MICALL2, VDAC1, PAK6, STON1, ARHGAP21, CAPN1, SATB1, SRSF2, CTNNA1,
KIF13A, LRCH2, DIP2C, SLC5A3, SENP1, ARMCX3, ALYREF, KMT2D, PRAM1, SLC30A1, CCDC88A, HMGCS1, SEMA4C, MYCBP2, DCBLD2, FYB1, PTPN14, LPP, NDRG2, ADAM10, STRA6, DNAJC9, TRAF3, RAP2C, SAR1A,
PTP4A1, CPSF6, ELMO2, STAT2, PI4KA, SPIRE1, ALX1, TBC1D5, FBXO28, EGFR, TUBA3E, SYNM, QSER1, PFKFB2, AATF, HUWE1, CCDC124, STON1-GTF2A1L, AHNAK, SASH3, HSPB1, PRKCA, PRCC, TRIP12, GIT2,
RELB, SH2D4A, SYBU, PALM2AKAP2, P2RY1, EPS8L1, HNRNPA2B1, PYM1, VPS37B, PHACTR4, PTPRU, TCF12, SSH2, TTF1, STX11, TARS1, PIK3CG, ZC3H13, RELT, EHBP1, TPR, NOTCH2, MOB1B, MED29, ALDH18A1,
NUCLEOLIN, CANT1, DDX27, RUBCN, RASSF8, ACTN2, EZR, RAB7A, EIF2AK4, LSR, NECTIN4, PRICKLE1, EVI5, REEP2, PWP2, ZMYM4, ZAP70, CLK1, MCM6, GTF3C2, SRRM2, EXOC2, GPR37, CDC45, STK4,
PPP2R5C, TPD52L2, ADGRL3, MICAL1, TCF20, PLEKHF2, MTMR10, LRBA, EIF4G1, BNIP1, STX6, TLN1, NRAS, CRIP2, WASHC4, CAPZB, LOC102724159, RBM15, PATJ, CNN1, VCP, TICRR, POLR2E, PLEKHH1, MAP7,
MOB1A, NF2, IRF3, ABI2, GDI2, NARS1, CTNND1, UBE2I, LRCH1, RB1, XRCC1, CLCN2, BCL7C, SLC44A2, MYCT1, DNMBP, RASEF, KIF2C, GRK5, VIM, STIM2, INF2, CDC42EP1, HECTD1, DOCK10,
BCAR3, CSMD3, SLC2A13, CCT3, PARD6B, TGM1, NUCB2, ERCC6L

Kinase: MST2 (serine/threonine kinase 3)
